Organism: Bos taurus
Source: Gene Ontology annotations
Aspect: biological process
Evidence codes: IEA electronic annotation

Genes annotated directly (1):
- CORO1A (coronin 1A): involved in, IEA

Further genes annotated to more specific terms (9):
RAB39A RAB7B RAB34 ARL8B RAB7A PIKFYVE TMEM175 CLN3 RAB20

GO term: phagolysosome assembly
The process that results in the fusion of a phagosome, a vesicle formed by phagocytosis, with a lysosome.
Identifier: GO:0001845
Parent terms: is a lysosome organization; is a vesicle organization; is a organelle assembly; part of phagocytosis; part of phagosome maturation
Child terms with annotated genes: phagosome-lysosome fusion (9)
